microRNA set: Pheochromocytoma
Species: Homo sapiens
Database: miEAA, miRWalk Diseases mature

microRNAs (2):
- hsa-miR-15a-5p
- hsa-miR-16-5p
